Gene list: hypoplastic pelvis
Species: Homo sapiens
Database: Harmonizome dataset HPO Gene-Disease Associations
Description: Underdevelopment of the bony pelvis. (Human Phenotype Ontology, HP_0008839)
Link: http://compbio.charite.de/hpoweb/showterm?id=HP:0008839
Set type: phenotype
Association: gene-phenotype associations by mapping disease genes to disease phenotypes
Measurement: association by data aggregation

Genes (8):
COL2A1, CUL7, ERCC6, ERCC8, NSDHL, POC1A, WNT3, WNT7A
